Organism: Homo sapiens
Source: Harmonizome dataset GO Biological Process Annotations 2025
Set type: biological process
Association: gene-biological process associations from curated gene annotations
Measurement: association by literature curation

Genes (42):
- ATP10D (ATPase phospholipid transporting 10D (putative))
- PIEZO2 (piezo type mechanosensitive ion channel component 2)
- CHRNB1 (cholinergic receptor nicotinic beta 1 subunit)
- GRIN2B (glutamate ionotropic receptor NMDA type subunit 2B)
- SLC41A1 (solute carrier family 41 member 1)
- PIEZO1 (piezo type mechanosensitive ion channel component 1 (Er blood group))
- PKD1L3 (polycystin 1 like 3, transient receptor potential channel interacting)
- LRP2 (LDL receptor related protein 2)
- PANX1 (pannexin 1)
- TRPM7 (transient receptor potential cation channel subfamily M member 7)
- PKD2L1 (polycystin 2 like 1, transient receptor potential cation channel)
- ABCC9 (ATP binding cassette subfamily C member 9)
- ATP1A2 (ATPase Na+/K+ transporting subunit alpha 2)
- TRPM5 (transient receptor potential cation channel subfamily M member 5)
- GRIN3A (glutamate ionotropic receptor NMDA type subunit 3A)
- TRPM6 (transient receptor potential cation channel subfamily M member 6)
- SLC39A1 (solute carrier family 39 member 1)
- PANX2 (pannexin 2)
- GRIN2C (glutamate ionotropic receptor NMDA type subunit 2C)
- TRPM1 (transient receptor potential cation channel subfamily M member 1)
- TMEM63C (transmembrane protein 63C)
- CNGA2 (cyclic nucleotide gated channel subunit alpha 2)
- CNGB3 (cyclic nucleotide gated channel subunit beta 3)
- PANX3 (pannexin 3)
- CNGA3 (cyclic nucleotide gated channel subunit alpha 3)
- TRPM4 (transient receptor potential cation channel subfamily M member 4)
- CNGA4 (cyclic nucleotide gated channel subunit alpha 4)
- ROMO1 (reactive oxygen species modulator 1)
- GRIN2D (glutamate ionotropic receptor NMDA type subunit 2D)
- TRPC6 (transient receptor potential cation channel subfamily C member 6)
- SLC11A1 (solute carrier family 11 member 1)
- GRIN3B (glutamate ionotropic receptor NMDA type subunit 3B)
- CNGA1 (cyclic nucleotide gated channel subunit alpha 1)
- CNGB1 (cyclic nucleotide gated channel subunit beta 1)
- MCOLN1 (mucolipin TRP cation channel 1)
- GRIN2A (glutamate ionotropic receptor NMDA type subunit 2A)
- TRPM3 (transient receptor potential cation channel subfamily M member 3)
- CLDN16 (claudin 16)
- GPRIN1 (G protein regulated inducer of neurite outgrowth 1)
- SLC29A4 (solute carrier family 29 member 4)
- CALHM1 (calcium homeostasis modulator 1)
- HCN4 (hyperpolarization activated cyclic nucleotide gated potassium channel 4)

Gene list: monoatomic cation transport
Link: http://amigo.geneontology.org/amigo/term/GO:0006812
